# von Willebrand's disease 1

Organism: Rattus norvegicus
Source: Rat Genome Database disease ontology annotations
Evidence codes: ISO sequence orthology

A von Willebrand's disease characterized by quantitative partial deficiency of circulating VWF that has material basis in heterozygous mutation in the VWF gene on chromosome 12p13.

Genes annotated directly (5):
- Cdh15 (cadherin 15): ISO from ClinVar PMID:25741868
- Itga2 (integrin subunit alpha 2): severity, ISO PMID:15226188
- Itga2b (integrin subunit alpha 2b): severity, ISO PMID:15226188
- Plat (plasminogen activator, tissue type): treatment, ISO PMID:1419807
- Vwf (von Willebrand factor): ISO from CTD; ISO from OMIM; ISO from ClinVar PMID:10669167; 2 more

Shown not to apply (1):
- Itga2 : no association, ISO PMID:14652648

Identifier: DOID:0060573
Synonyms: von Willebrand disease I; von Willebrand disease type 1; von Willebrand disease type I; VWD1; VWD, TYPE 1
Parent terms: is a von Willebrand's disease
